Gene set: receptor-mediated endocytosis (GO:0006898)
Species: Caenorhabditis elegans
Database: WormEnrichr library GO Biological Process AutoRIF Predicted zscore
Set type: genes predicted for the term from their co-expression with genes already linked to it

Genes (200):
Y50D7A.8, attf-3, lrp-2, rle-1, rpm-1, shn-1, K09F5.6, mbk-2, toca-1, rin-1, unc-70, tat-5, unc-84, spk-1, pdzd-8, rabx-5, C06B8.7, ehs-1, dgn-1, sma-9, lin-36, ten-1, fhip-1, tol-1, hda-4,
frl-1, atf-7, snx-13, gex-2, pqn-20, Y32H12A.8, ldb-1, adm-2, pqn-41, ark-1, gei-8, pifk-1A, sel-5, fln-2, tub-2, pis-1, chd-7, mnk-1, tftc-1, let-526, F53A2.9, tbc-14, F07C6.4, zag-1, M03C11.3,
let-765, spc-1, pac-1, ncl-1, vps-15, cyld-1, pod-1, Y43F8C.3, ced-1, itsn-1, mig-38, lin-23, rho-1, K10C3.4, W03G11.4, set-16, csk-1, skn-1, par-1, scc-3, F41H10.3, tbc-13, unc-53, plx-1, ZK688.5,
bet-1, ddr-2, cmtr-1, ego-2, hipr-1, sek-1, vps-50, pqn-80, Y54G2A.26, nhl-2, lst-6, B0511.12, copb-2, sam-10, emb-30, klc-2, R04E5.8, F39C12.1, unc-40, rab-11.1, daf-1, hmp-1, lgl-1, unc-26, rhgf-3,
tsct-2, pqn-87, hpo-11, ptc-1, ama-1, snrp-200, csnk-1, gck-4, dnbp-1, egl-27, dlg-1, daf-8, apb-1, smp-1, cnt-2, crb-1, apa-2, ptp-3, tsg-101, mel-11, F28C1.3, dhhc-8, unc-73, mrck-1, dpy-27,
T28B11.1, bris-1, piki-1, hmr-1, hecd-1, mtm-10, unc-34, rbc-2, unc-44, phkb-1, miz-1, scpr-1, ssl-1, pad-1, wnk-1, dip-2, frm-7, Y55B1AR.2, dgk-4, din-1, Y71G12B.13, hum-1, etr-1, M02E1.1, let-711,
gpb-1, nlr-1, egl-30, magi-1, zyg-9, mask-1, jac-1, Y75B8A.13, larp-1, npp-7, B0198.3, B0353.1, unc-116, wdfy-3, pcf-11, zoo-1, fzr-1, cbp-1, unc-16, grk-1, W06H8.6, mig-22, rde-12, sup-37, cyk-1,
sax-7, nhx-4, cnk-1, rbc-1, vab-1, unc-33, zfp-1, vbh-1, nosr-1, daf-2, rga-9, F26F12.3, rsks-1, max-2, bam-2, gid-2, sec-16A.1, lat-1, pxf-1, lin-59, Y17G7B.21, afd-1, sel-2, M01B12.4, aakg-1
